Signature: Immune_Kong10_456genes_ImmPort_Cytokines
Species: Homo sapiens
Database: GeneSigDB
Description: ImmPort genelist of cytokines 40504
Tissue: Immune
Study organism: Human
Platform: N/A
Source paper: PMID 20460173, ImmPortCytokines1

Genes (441):
CMTM4, UTS2, LTBP3, CCL8, GREM2, FGF3, PDGFRA, BTC, CXCL3, CCL25, PF4, TG, SEMA7A, TNFSF18, IL36RN, TGFB2, FASLG, EBI3, JAG2, TGFB1, DEFB104B, CCL13, SLIT1, RLN2, NRG2,
CCL24, PPBP, IL3, IL31, PNOC, EDN3, CXCL13, CCL3, CCK, NGF, VEGFC, CALCA, UCN2, SEMA4B, SPP1, SEMA6C, TNFRSF11B, CHGA, CHGB, RABEP2, CCL26, CD320, TNFSF14, EPGN, TGFB3,
FGF20, QRFP, CKLF, ARTN, HAMP, IFNA5, IL12B, REG1A, NTS, EGF, GMFB, GHRH, TNFSF11, PDGFRB, RETN, CNTF, IL5, PENK, SEMA5A, IFNG, MYDGF, PDGFC, NAMPT, CXCL11, PDGFRL,
PDGFB, PSPN, NTF3, IL24, RETNLB, INSL4, AMBN, CCL19, BMP1, PYY, AZU1, APLN, GDF7, RABEP1, RAB4B, CDNF, IFNE, IL6ST, CCL2, HBEGF, DEFB1, FGF18, LTB, IL21, IL38,
IFNA4, IL9, BMP3, FGF4, NENF, PTN, IL1B, GAL, FLT3LG, EDN1, HDGF, CAT, AMELX, PRLH, INHA, CCL11, NTF4, DEFA1B, GREM1, NODAL, IL27, STC2, SLIT2, IFNA1, AIMP1,
BMP7, LEFTY1, NRTN, BDNF, GALP, SEMA4C, CXCL12, RNASE2, NPPC, IFNA8, CCL22, MSTN, IL36G, TOR2A, IL36A, IFNA10, TRH, NPPA, FGF17, OXT, AVP, IL17A, CXCL17, SCG2, IFNL3,
CMTM6, CORT, CLEC11A, SAA1, PMCH, VIP, OGN, FGF12, SEMA3E, CCL17, SEMA6A, GDF5, TNFSF8, GDF11, KITLG, CGB7, NRG4, TNFSF12, DEFA5, FGF7, NPY, CRH, RLN1, FGF11, TNFSF13B,
MLN, CCL16, VEGFB, DEFB4B, TXLNA, EPO, IFNA6, PDGFA, CXCL8, IL4, IL1RN, IFNA2, IL17B, INHBE, SEMA4A, GKN1, CCL23, GPHA2, FAM3C, SEMA4D, AMH, TNFSF4, PTH2, IFNA17, GDF1,
ADA2, IL17C, IL1A, RLN3, FAM3B, GHRL, CSH1, INSL6, CGA, FGF23, LTBP1, IL22, FGF1, GIP, BMP5, SEMA4G, IL23A, TAC1, PTH, CSPG5, FGF14, AGRP, CSF2, CAMP, JAG1,
FAM3D, CCL15, NRG3, CXCL2, AC104304.1, IFNA14, IL16, FGF10, CSH2, IL25, CCL1, NDP, DKK1, CCN2, GDNF, SCT, TSLP, SAA2, NMB, GAST, CCN3, FGF22, OSM, CCL3L1, BMP6,
NRG1, FGF5, DEFA3, IFNL2, STC1, GCG, CGB5, UCN3, LHB, IL6, IL32, CXCL1, SEMA4F, CCL4, SEMA3G, IFNK, INSL5, SEMA3A, SEMA5B, IL34, IL20, IFNA7, IL11, GH2, BMP4,
KL, FGF13, PGF, FGF19, TNFSF9, CCL27, IAPP, LTA, CMTM5, IL33, LIF, LRSAM1, CER1, INSL3, IL19, IL2, MIF, INS-IGF2, GRN, CCL7, SEMA3D, C3, VGF, TNF, INHBC,
SEMA3C, BMP10, IFNA13, IL12A, CXCL10, CXCL5, CCL28, SEMA3F, TNFSF13, CGB2, CLCF1, MANF, IGF1, ADM2, NPFF, GDF2, IL17D, BMP8B, GDF10, GDF3, IL37, ANGPTL5, IFNA16, OSGIN1, LACRT,
IL13, SEMA6B, ADIPOQ, CCL14, IFNA21, VEGFA, XCL2, HGF, CXCL16, TSHB, IL26, FGF6, LEFTY2, SST, CMTM2, LTBP4, CMTM3, INHBA, CMA1, IL7, FGF21, ENDOU, PDGFD, HTN3, PROK2,
NUDT6, CCL18, FSHB, BMP15, IL18, TNC, LTBP2, CALCB, MDK, SLURP1, SECTM1, IL10, TYMP, CGB8, DEFB103B, EDN2, CCL5, CSF1, PPY, IL15, PTHLH, GDF9, NPPB, CTSG, GMFG,
GDF6, UCN, CCL20, BMP2, CSF3, PLAU, SEMA3B, CCN1, LECT2, GNRH1, CXCL6, EREG, TNFSF10, ESM1, AC024270.1, IL36B, GRP, BMP8A, CXCL9, ADM, VEGFD, GDF15, INS, IL17F, THPO,
FGF9, CMTM7, IFNW1, SEMA6D, UTS2B, PF4V1, CD70, FGF8, TNFSF15, CX3CL1, OSTN, IFNB1, CMTM8, SBDS, POMC, CD40LG, AGT, FGF2, ANGPTL7, LEP, PDYN, XCL1, CCL21, CXCL14, S100A6,
INHBB, GUCA2A, IGF2, GNRH2, TGFA, CTF1, CCL4L2, AREG, GH1, GPI, IFNL1, C5, PRL, CMTM1, SCGB3A1, PROK1
